NFE2L2 (NFE2 like bZIP transcription factor 2)
Homo sapiens, ChEA3 tissue library, muscle

Content: genes co-expressed with the factor in samples of this tissue

Co-expressed genes (300):
TIMP2, C1R, TBC1D2B, NUMBL, C1S, PLEKHO2, CYBRD1, MMP2, RECK, CLIP3, CALHM2, C1RL, LGALS3, C14orf132, KDSR, DAB2, EHBP1, SNX33, GPNMB, MRGPRF, TNFRSF1A, TWSG1, SCPEP1, LTBR, CAMK2N1,
NR2F1, FGFR1, PRSS12, TCF21, PXK, STAT6, HPS1, TRAM1, PODN, ECM1, LRRN4CL, G6PD, LRP10, ANXA4, APPL2, RNF24, FOXF2, MXRA8, LPAR1, ADM, SWAP70, ACVR1, PCDHGA12, CBLN3, SLC2A10,
RPS6KA2, CTSA, GPR176, DRAM1, F2RL2, KANK2, DIPK1A, TULP3, ANKRD13A, VAT1, LAYN, CABLES1, GPR137B, MAN2B2, NIPAL2, VSIR, PPM1M, OSMR, IL1R1, MYO1D, GAL3ST4, MAN2B1, IGFBP4, CTSK, BASP1,
CSF1, QSOX1, RARG, SNX9, TMEM119, NKX6-1, EHD2, TPP1, TTC7A, PLPP3, LAMP1, ABHD4, HGSNAT, ADH5, XG, ZFP36L2, ITM2B, HEBP1, ADAM33, PCOLCE, ATP8B2, TWIST2, CCDC80, SPATA18, ERMAP,
FBLN5, LURAP1L, CD81, NFATC4, GRN, RAB13, NAALADL1, CDC42EP2, CD44, MFAP4, CREBL2, SERPING1, MUC1, SNX18, RP5-1024G6.9, ANKRD53, AIDA, AP3S1, MDGA1, CYP2U1, ANKDD1A, EFEMP2, GREM1, TFE3, MOXD1,
CTSO, PIANP, TTC8, RAB29, EPAS1, TMEM248, GLMP, BDKRB2, OSR2, CPQ, SMIM43, METRNL, PLBD2, AZI2, B3GNT9, S1PR2, PRNP, DGKA, CDC25B, ABCC1, CLDN23, MAPK10, LITAF, GRK5, C6orf89,
NBL1, LEPROT, PRRT1, JDP2, PCDHGC3, TSHZ3, FAM107B, CNOT12, SOCS1, PI4K2A, RARRES1, PGM5P4, RP11-579D7.8, PLXNB1, SLC25A43, MYD88, PHETA2, SGSH, ABL1, EPS8L2, HRH1, ADGRD1, STXBP1, DAP, SGCE,
CD99, CACNB3, THY1, TGOLN2, SLC66A3, SYT11, TMEM43, SPON2, VDR, ARHGAP20, TMEM35A, MGAT1, EMILIN1, TCTN3, RHBDF1, VAMP4, PARVA, MAP3K12, EDA2R, CRTAP, PSAP, LLNLR-271C9.1, RBM43, CSDC2, APOBEC3C,
CAPN5, AC234582.1, PLSCR4, CLMP, LAPTM4A, LTBP4, ACKR4, LOXL1, CYB5R3, NCAM2, SFXN3, SPG21, SLC35B3, TRAF7, SLC1A5, DEPP1, SSH3, VGLL3, PEPD, BACE1, TMEM47, SHFL, STEAP1, GNA12, RARRES2,
UBE2Z, COL6A2, RRAGC, TRAM2, SEPTIN11, OR7E102P, CEMIP, CYTH3, DENND10, ATP5PBP5, SH3PXD2B, TPST1, NAGLU, SLC29A3, BCL2L2, GBA1, MAPK3, MICALL2, SLC67A1-AS, PCDHGA4, CTTNBP2NL, FEZ1, LXN, NPM2, LARP6,
OSBPL3, USP44, SEC63, MMP17, ZYX, EXT1, MPZL1, GLIS2, MAPK7, AC108463.2, CXCL12, NEK6, RP11-100G15.7, UBQLNL, FTH1, PIGT, WDR19, CHD3, BAX, MGAT4B, TRIP6, NPR2, HEXA, FOXF1, C9orf50,
ELANE, GNL1, DDR2, PIK3IP1, ARHGEF10, PIP5K1C, HEXB, CD151, GDF10, LIMA1, ADAMTS8, RND3, SECTM1, WASHC2A, CLCA2, FIBIN, ST6GALNAC6, SDC4, PERP, SGMS2, IDUA, PDGFRB, PABPC1P4, TXNRD1, SLC45A1
